regulation of mitotic cytokinesis, division site positioning
Schizosaccharomyces pombe, Gene Ontology annotations

Any process that modulates the frequency, rate or extent of mitotic cytokinesis, division site positioning.

Identifier: GO:1902472
Synonyms: regulation of mitotic cytokinesis, site selection
Parent terms: is a regulation of mitotic cytokinetic process; is a regulation of cytokinesis, site selection
Regulates: regulates mitotic cytokinesis, division site positioning
Child terms with annotated genes: positive regulation of mitotic cytokinesis, division site positioning (4)
Aspect: biological process
Evidence codes: IGI genetic interaction; IMP mutant phenotype

Genes annotated directly (3):
- igo1 (serine/threonine protein phosphatase inhibitor Igo1): involved in, IGI with sds23 PMID:31553675
- ppk18 (serine/threonine protein kinase Ppk18): involved in, IGI with sds23 PMID:31553675
- sds23 (protein sds23): involved in, IMP PMID:31553675

Further genes annotated to more specific terms (4):
- kin1 (MARK/PAR-1 kinase Kin1)
- pck1 (protein kinase C (PKC)-like Pck1)
- pom1 (DYRK family cell polarity protein kinase Pom1)
- shk1 (PAK-like kinase Shk1)
